# ELK1 (part 4 of 4)

Organism: Homo sapiens
Source: Harmonizome dataset ENCODE Transcription Factor Targets
Set type: transcription factor
Association: target gene-transcription factor associations by binding of transcription factor near transcription start site of gene
Measurement: transcription factor DNA-binding by ChIP-seq

ELK1, member of ETS oncogene family. This gene is a member of the Ets family of transcription factors and of the ternary complex factor (TCF) subfamily. Proteins of the TCF subfamily form a ternary complex by binding to the the serum response factor and the serum response element in the promoter of the c-fos proto-oncogene. The protein encoded by this gene is a nuclear target for the ras-raf-MAPK signaling cascade. This gene produces multiple isoforms by using alternative translational start codons and by alternative splicing. Related pseudogenes have been identified on chromosomes 7 and 14. [provided by RefSeq, Mar 2012] (NCBI Entrez Gene Database, 2002)

Genes, continued:
EIF2B3, SPEF2, TMEM117, ODAD3, NRON, RPS11, NKIRAS2, PPP1R3F, LRRC49, SOCS5, TPRA1, RPL9, RBM26, HIRA, TIRAP, DPY19L1, VPS50, SPPL2A, CLCF1, KLC1, GRK4, RCE1, ATP2C1, FHOD1, INKA2,
NAT9, GPHRA, MICAL2, POFUT1, TMEM234, FUS, POGZ, MIR3154, PRSS21, CDV3, BAK1, TMEM242, SEPTIN10, STMN1, SSR1, DHFR, SNAP25, SLC45A4, SULT1A1, SLC67A2, PITRM1, SHARPIN, TLCD3B, MICOS10, IGFBP4,
TEX22, TM4SF4, RFNG, CCDC6, ANKRD9, MRPS35, RTN3, MRPS33, RBKS, COA1, KDM5B, PARP6, RPPH1, OBSCN, MGAT3, ST3GAL6, DDX52, KIF4A, LTBP1, HIVEP3, C17orf100, FAM219A, PIK3CG, AP1S1, ACTR1A,
CCDC88C, IQGAP3, BBS1, CFD, TMEM102, PSEN2, PRPF3, TMEM14A, H2BC3, APOBEC3H, LOC100507462, DCK, HLA-DQA1, GNG3, LOC100507564, TP53BP1, FDX2, SYS1, TBC1D9B, TBC1D3, PSME2, SMAD5, SNORD60, PADI2, RAPGEF5,
GTF2E2, ESR2, HEATR5A, PEX6, SNHG15, ABCC4, TPM3, PALS1, TBX6, FZD8, PLEKHF1, CAPZA2, TRAPPC2, DDA1, HACL1, IMPDH2, TMT1A, CRYL1, SPAG5, GATAD1, RAB7A, KNTC1, MRPL47, RAB3IP, PRSS53,
TASL, CFP, HAUS6, PARP3, THOC5, GLI1, CCDC68, INO80C, SFN, TEF, SMARCAD1, MEX3B, CCDC97, CAPN15, CYB5R2, BLOC1S1, SAMM50, FCHO2, MVB12A, FERRY3, NUDT9, RING1, COL4A6, GFOD1, RERG,
AAMP, TBCB, MAN2A2, SNHG10, PIGA, RAB12, CNTNAP1, PRPSAP2, MIR4505, PRRG4, QDPR, TM2D2, EHBP1L1, ANKRD49, PKD2, ALMS1, IRAG1-AS1, SRSF3, ST3GAL3, MSH4, PPFIA1, MRTFB, ANKRD26, SEC24D, SLX4,
NFU1, MATCAP1, CDS2, HLA-H, SGTB, STRADB, SOAT1, KBTBD3, ANKRD17, SLC19A1, FGFR4, MIR320C1, MTRFR, CHMP1B, TMA7, MBTD1, ATG10, P3H4, HINT1, DIPK1A, FLJ30679, ADAMTS4, NIPA2, CACNB3, EAF2,
RBM41, GIMAP8, ANKRD39, KDM2A, PPM1M, RAB18, MICAL1, SMC5, AAK1, CFDP1, MORN5, CDC6, MKRN3, KCNJ2, KMT2A, CBX2, MELK, CLSTN3, CCDC85C, RNF217, EGR1, ASXL1, MIR3529, CDC14A, DRG1,
CSF2, ENO3, KLHL8, TK1, DYRK1A, SNORD28, PLRG1, ARHGAP22, GORAB, TELO2, RPL27A, ARL6, TNFRSF10A-DT, FBXO44, TRAF5, SLC43A2, MTTP, LDHB, ENDOG, IDH3B, TIAL1, REX1BD, LGALS8-AS1, PHYH, ELMO2,
DENND5B, HOXB6, POC5, ABHD17B, SLC38A5, IQCN, CSRP2, LINC02909, CACNA2D1, H3C12, ABHD8, DNPH1, CREB3, CCNYL1, OAF, C1orf216, LY86, BBS4, MTM1, TMEM67, SMIM14, PPIF, MIR31HG, CNIH1, GDPD5,
PARVA, PMM1, CCDC169-SOHLH2, RAPGEF6, PRKD2, CCDC83, SBF2, SFR1, PRAME, CCDC18, LOC100506688, GNG11, RPS24, RTL10, TECPR1, NFE2, POMT1, TMEM223, PUF60, DMTN, POLR2K, FAM229B, CENPI, CATSPERD, ELP3,
EMC2, LYSMD4, NPL, CRIP1, PPBPP2, DGCR6, ANKRD20A2P, PRKAR1B, GET3, FGD2, THOC1, TKT, DGKI, POLR1E, H2BC14, MIR1322, CCDC24, ATPSCKMT, MIR20A, SLC9A8, TMPO, SPMIP4, TAF5L, TKFC, ITGA5,
BAD, COXFA4L2, DNAJB4, TMEM192, SLC71A1, SLC30A9, KDM1B, PAPSS1, NCOR2, PARD6B, PIGH, KIF26B, EPN1, LOC100507194, SLC35A5, PABPN1, DNAJC3, RNF31, RPS28, STRA13, NIPAL3, NEDD4L, LRRC41, SEC61A2, COLGALT1,
ACAP3, GPALPP1, ACSS2, THUMPD2, RUBCNL, CHRAC1, ATP6V1D, JAK1, MAN1C1, ISX, CORO1B, CSF3, UQCC6, LRRC25, CD151, LAMTOR4, TIGAR, LYPD6, ECHDC1, SGSM2, GSPT2, CCT3, CACNA2D3, STARD10, SLBP,
BBLN, PDIA6, ETV2, SEPTIN8, FRYL, MYCL, SPAG17, BORCS5, KMT2C, ATP6V1G2, HERC4, AMER1, MIEF2, TMED10, SELENOT, MSMB, C18orf32, COMMD9, TGIF2-RAB5IF, CRACR2A, ARID2, CD109, MAD2L1BP, FSIP1, KCTD5,
RBAK, MIR4678, SNORA33, PLCL2, DYM, NEU3, TAOK2, G6PC3, CALU, CAPG, CMBL, ARID4B, FAM215A, PCGF3, PHF21A, HEATR5B, ATP2A3, CINP, AKAP1, RAD51AP1, TGFBR1, STK40, CDKN2D, PTPN9, KBTBD2,
TBXA2R, PFKP, SMIM24, HEATR6, IL6R, DENND2D, KCND2, CWF19L2, ACHE, ARFRP1, RANBP2, MIR4469, ATF1, H4C4, SERINC5, PHF5A, C1D, CC2D1A, DNAJB2, MED9, POLR1G, MRPL57, RCAN3AS, ARL15, ICOSLG,
MIR4453HG, SLC23A2, PDIA4, ANKRD20A11P, SH3BGRL2, PCOTH, NINL, SERTAD1, DRC12, NRAS, AXDND1, STC2, LCK, CCDC85B, PCCA, TMEM14B, METTL14, MSL3B, RILPL1, CRYAB, MARK3, ING2, RBM4B, COL4A3, DNAJC21,
KTI12, MAMLD1, SRSF9, DNAJC14, GAS5, PCNX3, PTPN14, IPO13, ADAM28, BACH2, KANK2, KIAA1586, TIGD6, TMEM243, DBIL5P, CLIP1, SLC25A45, GJB5, DHX30, PRPSAP1, PARP1, CDKL4, ACADM, RPAP1, TRABD2A,
SUPT3H, EXO1, HSD11B1L, RBX1, OSCP1, APLP1, GCAT, SIRAL1, MBD5, CFAP57, TIMM17A, FARP2, C8G, SFPQ, TMTC1, DARS1, RDM1, CENPC, CD99L2, LOC284837, CRAT, ABRACL, TSLIG2, KIF26A, SNORD50B,
TLN1, AMIGO2, OCRL, TAF9B, NFAT5, PRDX3, SNORD36B, FBF1, MTRNR2L1, CPTP, SNRNP48, CNOT10, MTURN, LOC646626, CDKN1C, AQP10, RDH14, VIRMA, DDX41, NDUFS2, KIFC3, PIN4, TENT2, GTSE1-DT, CPLANE2,
LOC648691, ANXA2R, ILF2, GPRIN1, REPS1, AKIRIN2, OR4C3, CD28, PAN2, FUCA2, MICU2, CRTC1, ARFGAP3, IGBP1, PLXNA2, INTS12, ETS2, B3GALNT2, ESD, GTF2H5, PAXX, H2AJ, TLR1, STAU1, HELQ,
QRSL1, GNL3L, ATL1, CR2, CDCP2, IFT54, FAM193B, SPC25, DCTD, PANK4, INTS3, LOC728739, PTP4A1, MMS19, STK24, NIPBL, MCU, C22orf39, NDUFV3, RPL6, LOC400548, TK2, TECR, PUDP, SNHG7,
CHLSN, ROR2, HLA-DRB5, METTL17, OGG1, ELAPOR2, TONSL, LSG1, LTBP3, CIB2, MT1X, PWP1, MPV17, MAGEA8, CCDC141, PWP2, MCM3AP, OR2T3, LOX, TESK1, SHQ1, PITX1, MIR4781, ISCU, PSMD12,
MICAL3, DAGLA, STIL, HNRNPK, MREG, OSCAR, KANSL2, HMGCL, RPL23AP53, POMGNT2, C1orf50, RPS25, PHC3, LSM6, SEC24B, FAM227B, PAPOLG, CITED4, RPA1, CEMP1, SYDE1, SLC25A33, HGFAC, ASNS, APC,
MANBAL, PCSK7, BOK, APEX1, LRRC34, CHCHD6, C1orf35, KYAT3, SELENOH, PELI2, AGO1, ATP13A2, MORC3, RPL37A, RPN2, LMCD1, CNOT4, PDE6D, ANKRD40CL, AHNAK2, KIFBP, MAEA, RWDD2B, LNP1, DNASE1L3,
SPRY4, RPL28, S100A13, DZANK1, H2AC8, LIX1L, HSD17B14, STK25, KLHL15, DIS3L2, ARHGAP11A, PTCD2, VMA12, NUDT17, NFYB, DYNLT2B, KLHL36, RILPL2, MIPOL1, STIP1, AK9, KHSRP, FNDC5, DUSP23, FKBP7,
FXYD5, CCDC93, AKAP7, PIGN, PIAS3, ATP6V0A2, ALG14, MARVELD1, TMCO4, KAT2A, ENOPH1, CFAP263, CTDSP1, HAUS4, KIF13B, REEP3, CFAP418, NDUFB11, TMC6, RNF144B, RAD17, PGM1, THNSL1, HSPA4L, SNX15,
DOCK4, NADK, ATG9B, LOC100499489, TMEM94, POFUT2, SLC60A2, TOB2, ORAI1, ATOX1, FAM86HP, RUSC1-AS1, NUFIP1, SLC50A1, TDRD7, H4C3, ESCO1, MGC12916, CRADD, LOC100507377, GUSBP2, SENP1, FAF2, LDLRAD1, HPCAL1,
NBR1, HOMER3, AP4M1, PGRMC2, POLR2H, LOC100379224, RALY, ETFRF1, ETF1, AIFM2, PSMB4, INKA1, CDON, STX7, PHPT1, P4HB, BRF2, SMPD1, RAB20, MTX3, MTG2, CYP4V2, ABCD3, TNFRSF8, MNMIP1,
MIR1262, PIK3CD-AS1, CD320, POLG2, CSGALNACT2, GCH1, MMUT, RBM7, ATP11A, FUT1, AKAP8, NPHP3-AS1, FEM1A, CCDC117, CORO1C, HNRNPA1L2, PCMTD1, NAA38, CREBL2, SUV39H2, MIR4322, HSPB8, FRAT1, GOLT1B, CCT6A3P,
CALHM6, MIR451A, TMEM268, NAA16, CDK5RAP1, CASC3, DNAH10, PICSAR, DCP1A, BTAF1, MIR574, ATG4A, SNORA24, CPT2, SLFN12, SPAG7, GBA2, COX6C, MORN4, RTF2, ANGPTL5, PIAS2, DLG4, NFYC, MYBPC2,
DIRAS1, CAMTA1, HDAC2, SEMA7A, KLK8, CREM, FEM1B, LOC100505666, CIMAP1B, MAPK8IP1, MTFP1, CNTD1, MFNG, MLXIPL, CLMP, TMEM165, CWC27, NRN1L, LRCH3, BLOC1S5, SNORD87, IL10RA, INO80B, PTPDC1, NFATC3,
FNDC11, SERTAD4-AS1, RRM1, CNDP2, NAPA, RXYLT1, RNF224, MRM3, MYO9B, CLPTM1, PSMD13, TECPR2, RWDD4, ELOF1, POF1B, MOV10, NAA60, BPNT2, LAMTOR2, ARC, MIR760, HCCS, SMIM19, GMPS, RPL18,
DCUN1D3, LOC642846, PLPP3, SCYL2, RAB11FIP3, SLC35F2, PDK2, TNFRSF1A, PDCD5, APAF1, RBAK-RBAKDN, GLIPR2, DDIT4, SRR, PCDHGA11, CREBBP, SLMO2-ATP5E, TRAF3IP2-AS1, EFHD1, PSAT1, CCDC88A, PIM1, PMVK, SNHG5, CARNMT1,
CLDN8, PELI1, HK2, MAPK14, LOC81691, JRKL, LTV1, FERMT1, GIMAP5, SMYD5, CDKN1B, MECR, PCGF2, CREBRF, TMUB1, AADAT, AMD1, TMEM168, TBX2, PEX12, GNAI2, MAPK9, RTN4, SLAIN2, MYO7A,
NRN1, BCKDHB, CDC25C, TBC1D32, CDC40, MYL12A, MIR451B, SNX29, LOC100128531, KBTBD8, HAT1, LRIF1, NTHL1, DGKH, NPM3, METTL15, SNAPIN, SHB, NUP188, BYSL, AGPAT2, LOC100506474, GAK, COPA, SLC12A2,
SCRIB, MIR1915HG, FBXO34, BCAT1, IPO7, GOSR2, TFAP2A, CTSC, EXPH5, ABCA5, RILP, HDHD2, AKAP17A, LOC153684, ECE2, QRICH1, SEPTIN7, SLC15A3, DPY19L2P2, HIPK2, NCAPH2, MIER1, SMIM29, GPD1L, IL11RA,
SETD2, MIR4707, CKLF-CMTM1, MIR4434, PAFAH1B2, H2BC10, PAQR5, CIAO2B, PJA2, MIR1281, MRPL58, POLR3F, TWNK, CDKL5, MRPL17, IPO9, PMAIP1, TMEM79, NANOS1, GTF2H2C, DHX36, CRYBB2, MORN2, ICAM3, MLLT1,
MIIP, CGRRF1, MAPK12, ESRRA, GIT1, TBC1D5, BTG3, GATA3, SLC46A1, MIR1229, TFAP2C, BZW1, CANT1, C22orf46P, QNG1, SERPINB5, CTNNA1, RPIA, CRIP2, PACRG, MIR3142, KIF20B, KRT10-AS1, AP3M1, TBCEL,
NPR3, CLPB, SLF1, GABARAPL2, SRGN, BNIP3, TNFAIP3, MAU2, SWT1, HLA-E, CCND1, FOXJ2, NDOR1, CLDN4, KDM6A, EXOSC2, HSP90B1, LOC100507250, TM2D1, FOXQ1, CNKSR3, SIVA1, APOM, MIR19A, TOX4,
MIR3155A, PLSCR3, SERPINB1, PSD4, MAN2C1, SNX6, LGALSL, ROCK1, ALYREF, CYBA, SLC35F5, RIOK1, HSD17B10, SNRPE, PPIL6, NME4, CEP63, TRAPPC1, FRMD8, LOC284009, STN1, SLC12A3, MAP2K1, NDUFB10, DEPDC1,
APOBR, SLC2A6, ABCD2, PPHLN1, MIR200C, CCT8, TMED3, RESF1, C20orf144, MMAB, F2R, CARS2, HS1BP3, CISD3, SEC13, TATDN3, CEP78, C11orf68, PAXIP1, MS4A10, NAA25, ACIN1, KHDRBS3, MIR196A2, SMURF1,
NCKAP1L, SUGCT, PRR11, METTL4, MPI, SRGAP1, MIR130B, FNBP4, CLECL1, GABARAPL1, LUZP6, LSS, CYFIP1, C1GALT1C1, ALDH3B1, RCSD1, AGPAT5, CDK5RAP2, MIER2, TAF5, MAP7, NPC1, ARHGAP5-AS1, ISYNA1, C10orf53,
RTL6, TMEM160, FKBP15, DENR, LOC391322, EXOSC4, CREB1, SAMD15, GNL2, MSH6, RIPK3, RGL1, AHSA1, FBXW2, NUP35, ETFA, AMZ1, TIPIN, PRIM2, SCRN1, TOB2P1, RNASEH2A, TOMM40, CCL24, RADX,
NT5M, QKI, SLC30A1, SPATA7, DTWD1, PALB2, PUS7L, PPP1R12B, GAS2L1, LYST, CD2AP, HIVEP1, LY75, NYX, SNHG11, GON4L, HYAL2, AP3D1, CBLN3, TENT4B, PRH1-PRR4, NCKAP1, RASA1, H3-3A, RAB43,
MIR4751, MAT2B, BORCS8-MEF2B, ADPRM, LOC644656, LIG1, GEMIN7, RGS1, MRRF, TCIRG1, AKAP10, TFG, MATCAP2, TBCCD1, CRBN, PHAX, E2F8, NME1-NME2, RBM14-RBM4, SRRM2, BEND6, DHX15, LSP1, MIR4734, MLLT11,
PSMD5, CELSR2, CSNK1G2, TMEM131L, CCDC159, KLF13, ORC2, MRPL50, SNORD58A, SCML1, SUPT4H1, MRFAP1L1, DMAP1, JRK, MRPS18C, POMT2, NARS2, TLCD1, SUOX, NACAD, FGF8, ATG16L1, RBM14, RALBP1, ARL5B,
NOP58, HNRNPA0, FBXO48, MIR205HG, PFDN5, PET117, BBS2, RAET1E, TCHP, NEDD4, AMDHD2, APPL2, CAB39, ADGRV1, RUMY2, SLC5A11, DAG1, LSR, GABPB1-IT1, PTDSS1, PAWR, OCIAD1, DOHH, SNORA38, RINL,
NTRK2, HSP90AA1, NPHP3, LRRC8D, NPPB, FGFR1, MCM3AP-AS1, PODXL, SCAMP2, PTPRH, BBS9, PINX1, BIRC2, PUS10, ADIRF, CD300LB, MAP3K10, PAQR8, PUM1, CERCAM, IQCK, SLC9B1, ACVR2B, GPR62, PRDM10-DT,
CCDC127, RPRM, PRORSD1P, SLC39A10, NUDT5, ERBB3, HMOX1, MIR320A, GNGT2, TNFAIP8L2-SCNM1, PTPRU, ARHGEF17, ANXA6, MCEE, SMUG1, TDP1, DHDDS, ACADS, CD72, PDCL3, MED16, HERC3, MRPL21, ACTR3, TIA1,
LRIG2, DDHD1, GHRL, SH3TC1, SF3A1, NUP62, CPLANE1, MIR4764, P2RY2, AHDC1, ETAA1, CCDC106, H3C2, PTPN11, TMEM72-AS1, SNORD52, ATIC, EXOC4, CGAS, HNRNPD, HIPK1, LSM5, FAHD1, SULT1A2, AGFG2,
SMAD5-AS1, MARCKSL1, NRBF2, RASSF3, H2BC21, CMPK2, MIR153-1, CTSZ, PKN2, AGO3, CD79A, EPOP, PLEKHG4, COX20, CCDC12, ETV4, SUMF2, RGS9, SLC1A5, PUM3, TAF6L, STRA6, FANK1, REEP6, SNORA80B,
MORN1, MED30, PI4K2A, DAAM1, GLRX2, PSMD1, TASOR, ATP6V1F, OSMR, KIN, CBLL1, ELL3, NDUFV2, KATNB1, SLC16A13, RNF39, GNG12, CRIM1, MTHFD1L, RACGAP1, HIBADH, SLC8B1, HELB, CNEP1R1, JAK3,
S100PBP, FBXW4, BTRC, IKZF5, CDH15, TOMM6, ITPR1, PTGES, LOC113230, MAP3K1, FIZ1, TMEM141, PRR12, LRRCC1, NIT1, CNOT12, HLA-DPB2, RAD51D, ARHGEF40, MRPL2, PCDHGB3, SMCO4, ATP1B2, MACROH2A1, MARK2,
ARG2, SLC26A2, AURKA, LINC01600, SARS2, COG6, PPP6R1, DCTPP1, CHRNE, OAZ1, PMS2, ERH, COMMD7, CXCL12, PBRM1, MCAM, PSPC1, VMA22, SET, CORO6, SLFN11, SNORA13, SEM1, IFRD2, MAP1LC3C,
AMZ2P1, PJVK, MPP1, PINK1, GALNT9, SRSF6, PSMC3IP, FBXL18, SDR39U1, ANKS3, DNAAF3, PITPNA, SNORD59A, OSBPL3, CCAR1, RYBP, BEND3, NMRK1, ABHD17A, NCOA4, ELP6, FUBP1, HYI, TBC1D8B, EBP,
SIPA1, FAM151B, C2CD4A, ASL, EXOSC3, ATAD3A, FKBP14, FGR, DONSON, CLSPN, HOOK3, MTBP, NPC2, SQSTM1, MIR647, ATG2B, EPB41L4A-AS1, NSUN5, PRPS2, CRYM, PLD6, TM4SF1, EIF4EBP3, FER, GSPT1,
MPRIP, ADAM22, SNORD68, GPR148, MIR4659A, CSPP1, TBL3, SMIM26, DNTTIP1, FCRL5, C6orf118, CLCC1, RAD51L3-RFFL, KLHL12, SH3RF3, KRT7, GARIN3, TMEM134, TMEM198, SH3GLB1, QTRT2, PTH2, PCYOX1, TBL1X, ADCK1,
NACC1, PIP4K2B, TENT5B, ARFIP2, CLNS1A, GM2A, EAPP, RABL2A, TMEM70, FGF9, IGFLR1, TIPARP, TMED8, MMGT1, THAP10, COPS7A, MAP4, LONRF1, MKI67, RBPJ, APLF, TFDP2, RRBP1, MKNK2, ICAM4,
LDHD, CAPN10, DGKE, RPL7, LPGAT1, CALM3, DENND1A, KCNA1, TIMM8B, IGFBP6, SAMD12, MAPK1, FOXRED1, COA3, JAML, TMEM120A, SLC27A2, NR2C2AP, RYK, TRAP1, ARID3A, HSPA5, PHIP, ST6GAL1, RABAC1,
RSPH14, PRDM15, IRS2, CERS4, SLC30A5, MAGT1, NAA80, EIF5B, LRRIQ3, PRPF40B, TMEM95, SCD, SCAP, IMMP2L, ERCC3, PSIP1, PTMS, OXSM, PBX3, DHX38, SORBS1, FAM156A, LCORL, EGFEM1P, FH,
POLR3D, FASTK, BTD, TRDMT1, DAD1, CBX7, POGLUT2, SUPT7L, RBM17, BORCS7, GATD1, ENTPD4, PDE5A, DHRS7B, SCRN3, SNORD81, STARD3, SETBP1, CUX1, EIF2B1, PHOSPHO2-KLHL23, COA4, PFKFB2, WASHC4, ERCC2,
SYNGR2, INPP4A, AREL1, GTF2H3, LTK, TM9SF4, PTPRM, BLTP2, OR6N1, PLAA, CORO7, PI4KA, MTNAP1, MMP25, GALNS, DAPK3, GCNT3, CHCHD5, SNORD93, MDH2, GLOD4, CR1L, TMEM267, DUSP6, DNAJC8,
LOC100132111, SNORA5B, HDAC5, TCF7, BCL7C, TMUB2, PPP2R2A, CENPA, NEDD8-MDP1, DHX33, PRSS27, NPHP4, TRAPPC11, EIF3B, SPG11, MBD1, POLD2, LTBP4, TMEM109, CA5BP1, LINC02908, HPS5, SLC25A25, SLEAR, LONRF3,
ST3GAL5, HSD17B4, TMCO1, KATNA1, CDR2L, ATG3, STAT5A, ACAD11, COQ8A, LLPH, OPA3, LOC100506844, AIDA, GIN1, MX1, CD40, GALE, COQ4, LINC00235, MARCHF5, BAX, TSLIG3B, HOXA10, PRTG, POLR2M,
NUP133, TEFM, RCAN1, DNAJC1, MAML2, CCDC134, CISD1, RBL1, TPR, SAFB, ST13, RFC1, NKTR, SF1, TMEM116, MDC1, NBEAL2, LOC100505549, C19orf53, MIR4470, SDCBP, RAP1B, PLEKHM2, LBR, ZBED8L,
HDAC4, CCDC150, PEX26, BMPR2, ACAT2, SPRING1, NSMCE1, LOC100130417, ARID3B, MANF, CMAS, SMIM13, NGRN, BANK1, RNPS1, CPLX2, PRMT6, MIR4659B, FIG4, MYLK-AS1, CDK13, HTT, CCDC61, TBC1D2, SNHG1,
PTPRK, JPX, CNTROB, LAPTM5, APOC2, PFKFB4, SIKE1, GLCCI1, BTBD17, BRD7, CCNG2, SMIM10L2A, LOC100129361, PLEKHF2, SREBF1, ALG8, SLC35A1, RTN4R, NAP1L1, MIR874, DNAH14, RNF167, CFAP36, TNFSF13B, AP3B1,
SCN5A, PTPMT1, LIMA1, IP6K2, IDI1, RUNX1, PPID, ASTL, MMP11, CEP85, PCK2, LKAAEAR1, NXN, NDST2, NIBAN1, DENND10P1, SNX2, TALDO1, PDCD1, CDH12, NELFCD, GAPVD1, CHURC1, NBPF10, AGAP11,
SYDE2, LOC100499194, GABARAP, ACBD5, GART, PRDX1, RBM48, PSMD3, SELENOI, ENO1-AS1, IRF2BP2, S100A14, GMNN, AGBL3, MAPK6, MLH3, ARL14EP, ATF7IP2, NOP14-AS1, BCL6, CRTC3, ARRDC3, GSTP1, RNMT, ACTR3B,
LINC00273, TADA1, AP3M2, TADA3, MYL6B, SOX15, GPHN, IZUMO4, CPEB4, TNNC1, LINGO1, INSIG2, SEC11A, HNRNPDL, KCTD9, LPIN1, CFAP20, LANCL1, INTS10, PLEKHO1, SCARB1, RHBDD3, AQP11, STK36, ALOX5,
GPR107, HRAS, CCDC142, CAB39L, SF3A3, EXD3, REXO4, LOC647323, PMPCA, PSMD4, SLCO4C1, RNF216P1, EGR2, CNOT7, IL12RB1, SUCLG1, MAP3K14, POLQ, MIR3651, RCOR3, STRADA, FBXO4, SPAG1, TMEM98, MARCHF7,
PCNT, SMIM5, RHPN1, MIR4647, RASSF8, C20orf203, MRPL20, AGTPBP1, KCTD10, DYNLRB2, PRPS1, ANKZF1, SESN2, SLC2A1, NCOR1, GPC2, RIPK1, CD9, DPY19L3, CIBAR1, DCAF7, PNKP, ICAM5, POFUT3, COPZ2,
C11orf91, RAB1A, STAMBPL1, NAB1, MRPL10, CRNDE, MARCHF3, BKGD, BAZ1A, RUFY2, MIR514B, CCDC120, HCFC1, C2orf15, SMPD3, RBM4, CA11, NAA30, SNORD1C, MAB21L3, COX19, OMA1, BAIAP2, ATP13A1, MEF2D,
PMEL, SLC33A2, LCA5, RCC2, LAG3, PAN3, RBM15, ERI1, RELT, ARL1, BICD2, MOSPD3, DPH1, HADH, ADAM15, FCMR, GJD3, CLUH, SWI5, PRPF38B, SNORD17, TNFRSF10B, CDIPT, EPCIP-AS1, EML4,
PARP15, MRPL40, ODF2L, ORAI2, CCDC90B, OCLN, MTFMT, MITD1, MAP3K7CL, FBXO28, RNF19A, SMIM11, KLHL20, RAB2A, YWHAH-AS1, SLC38A6, SETD5, CREG1, LAMB3, ACTG1, ITGA3, RIDA, SAYSD1, BTN2A1, LRRC27,
MX2, LCMT2, NUDT8, MIR497HG, CYRIB, CEP41, RAN, PIP5K1C, CSAD, GLRX, SURF2, MAML3, LINC03040, ANKEF1, MIR3925, SNORD38A, PEG10, IFT57, PXMP4, DEPDC7, BLOC1S6, GCN1, IRAG2, RTL8A, CYP46A1,
GYPC, TAF4, NDUFS6, FAM234A, IER3IP1, GPR55, LINC01816, FA2H, ANKRD46, CDYL2, BRD10, TMEM170A, RNF125, PDS5B, RNF145, MCCC2, PRORP, EEF1E1-BLOC1S5, PRR20C, C10orf95, MTRF1, STIMATE, CABLES1, ERI2, NUMBL,
PRXL2C, MLXIP, MRPL13, PPCS, HADHA, CHIC1, RHBDD2, CCL22, INPP5K, OTUD1, PTCD3, DOK3, RABL6, CFAP52, ADNP2, H2BC13, RMP64, SMPD4, CUL3, EIF2S1, ADORA2B, ERMAP, AFG1L, GOLGA4, SNX17,
SPN, NFIA, ARTN, TAF11, KLHL28, MLLT10, ANTXR1, TMEM256, HAGHL, KIF21A, PRMT5, GGCX, ECE1, MDS2, CHMP7, AOAH, PLCL1, H3C8, C8orf44-SGK3, EFL1, PAK4, GNAI1, NUDT16L1, ARRDC2, SYNGAP1,
ELOVL3, DDRGK1, RECQL5, OR52N2, DRC10, SNORA67, RPS10-NUDT3, HLF, CFAP20DC, HVCN1, CKAP5, MTMR3, TINF2, ABITRAM, RANBP1, ARL13B, GUSBP11, MRPL38, MED17, SRP19, REV1, KRR1, SYT11, TNS4, CAPRIN1,
HROB, BDNF-AS, SETD6, MRPL43, SLC9A3-OT1, PIK3CD, ISG15, LRR1, NAA50, PEPD, PIP5KL1, MIR770, CES2, SDHB, CRLF3, ARRB1, PRKN, SDHAF2, NOD1, SUMO1, INPP5E, BCKDK, SLC12A6, TEKT4, CHD1L,
METTL16, HPS1, GEMIN6, NQO2, NUP155, SON, BCAS3, CHPT1, MIR3189, FANCB, LOC285847, NDUFA12, SERPINB9, HMCN1, STING1, TLE4, DNAJB5, APOBEC3C, TCTN1, PAK2, MIR659, KIF1C, C15orf62, GOLM1, NAB2,
TAF4B, MCL1, PMS2P4, NFE2L2, PRMT3, FASTKD3, KLC2, BASP1, EBPL, MALSU1, POLR2C, SF3B5, IFFO2, INTS6, ADAM9, TPCN2, RPS2, ATG4C, RAPGEF2, LBH, GPX4, NECTIN2, MLYCD, CFAP43, MED1,
SIK1, DENND4B, TENT4A, ANKRD13C, GOLGA5, CRB2, TOPBP1, LINC01547, EPS8, SNIP1, C1orf198, KCTD18, PCMT1, EMC7, LNX2, CMTM3, AKT2, SPCS1, NCAPG2, ADAM30, CC2D2B, PLSCR1, FIP1L1, DDI2, IL1RAP,
BIVM, EIF3M, SBDSP1, SPTAN1, CPED1, MIR4515, CREB3L2, CELF1, MOCOS, LOC401052, POP5, RHOD, TOPORS, CMTM4, TEX264, TRAPPC14, DDX51, BAG1, ATF7, P2RY8, GRSF1, ANG, ADAT3, ATP6V0C, TLR7,
FBXO7, H2AC19, GNAS-AS1, MCRS1, GOLGA7, THAP7, FASTKD1, MRPS18A, DAZAP1, PPP1CA, SNORA10, GLB1L2, BLK, AUH, BDH2, MTREX, LSM12, PPP3CA-DT, MARCHF8, C1orf53, NUMA1, CNOT11, AVL9, STX16, SWSAP1,
MYLIP, MSH3, KNL1, CEP68, GBP5, NFKBIZ, CROCCP2, MIR614, GGA2, BRF1, MAD1L1, CLEC17A, MACROD2, GSDMD, DHRS7, IDH3A, SNRPB, MSI2, APP, TNS2, ITM2B, DNAJC4, FBXW9, SNX14, MIR3190,
MARVELD2, FAM47E, SPOPL, CCNJ, IMMP1L, MIR4257, GPN1, PHLDA2, SECISBP2L, HTR5A, FAM3C, ABCB8, BTBD3, RBP5, ALS2, MYB, KIF22, HSD52, HOMER1, OXA1L, RHOG, SYN1, COX10, LINC00410, KIF27,
CBX3P2, CDC20, LEMD3, H2AC17, LOC646903, F11R, STYXL1, ADM, MMP19, SSU72, FSAF1, ERGIC2, SACM1L, CEBPZ, RPGR, DCUN1D5, SUDS3, SAMD8, GRK6, NUCLEOLIN, NEIL1, OXSR1, DHRS13, CHRD, STAT1,
PTAFR, FAM24B, TNFSF10, RALGAPA1, LRP8, SUZ12P1, PRKCH, NID1, MIR92B, KDM7A, PPTC7, SYTL1, MRPS9, METTL3, C15orf40, CXXC4, GSTK1, MIR4492, CEP126, TATDN1, KISS1, PARK7, SLC49A4, PARD6A, NHLRC2,
GPBP1, CEP57L1, CYSRT1, PIAS1, AP1G1, PSPN, LAMP2, GTPBP1, BNIP2, SYVN1, MMP15, B9D1, RPF2, STX17, MIR3654, NR6A1, SNORD4A, H2BC18, BTBD18, HLCS, S1PR1, CXCR5, KLF12, IPO4, SLC37A4,
MIR196A1, GALNT2, GDF11, NPHP3-ACAD11, MTHFSD, PABIR3, CCPG1, FAM13B, DSC2, GCA, HRC, SNAPC5, CD22, MYBBP1A, TNFSF4, PPM1D, SFXN5, CNP, TOMM7, SRSF2, C5orf63, LOC100272217, SUSD1, RNASEK, MAGI3,
LBX2, BTBD7, NR3C1, KLHL18, NBN, SPRYD3, ELOA, PPM1B, GTF2F1, SNORA64, CMPK1, RAI1, TBX1, FDPS, CLASP2, DPH2, RUSC2, MZT1, PLA2G12A, IL15, DUSP10, DUS4L, ING4, EML2, ANKRD54,
CCNT2, AVPR2, MIR4664, POLR3C, DDX60, SACK1A, HNRNPUL2-BSCL2, CASTOR1, PHAF1, SLC39A14, AMN1, NCEH1, MRPL52, NR4A2, TMEM230, GCC1, ST20-AS1, GATC, RNF111, PTK6, WHRN, SNORA17B, L1CAM, CXorf66, BCOR,
KIF3A, NUP210, LCOR, ST7L, SPAST, TMEM187, DLL3, HES6, FAM161B, B2M, SPMIP8, PNMA1, SNHG12, BOLA1, TNK1, DPM1, IFNA8, MAPKAPK5, IRAK2, TPCN1, SNHG9, TMEM147, ITPRIPL1, ACOX1, RGS10,
GUSBP5, NUFIP2, CAVIN1, METTL23, SNORA11B, DIABLO, GNPTG, NIPSNAP3A, ESYT1, SYCP2L, CDT1, MYBL2, MRPS21, SIDT1, EPHA6, SNAPC4, SNORD75, SELENOO, WDCP, CCAR2, PDAP1, KIF23, LOC100132352, ARIH2, DNAJC10,
BARD1, NFKBIA, NUDT6, PRND, LOC440117, RPL29, HAUS3, PGK1, DNM1L, AP3S2, PRDM1, DSTYK, FANCC, MBD6, CNOT9, NUB1, IQGAP2, RPUSD1, DXO, POLDIP3, LYPLAL1, THUMPD3, DUSP21, XTBD1, CCSER1,
MFSD6, PIEZO2, FBXL19-AS1, TMEM205, MIR4648, SAE1, RPLP1, FDXR, SRSF4, NIPAL1, SNORD139, IFTAP, KIRREL1, ENO1, DEGS1, SSBP4, PGBD1, SLC2A11, MINDY1, R3HDM1, POU4F3, MIR3199-1, RPP14, RAVER2, OSTF1,
CEP97, FLJ37035, KLHL25, MIR484, RNF32-DT, PLK1, SAMD4B, PTTG1IP, LRRK1, CYTIP, NRM, PYGL, SBK3, CENPS-CORT, LPCAT3, HDHD3, LOC100505658, ARSB, MAGED1, GLUD1, FHIP2B, NFX1, PPP1CC, CXorf38, STX11,
ENDOD1, PTBP2, GOLGB1, CCDC191, SEPSECS, MED21, MICALL1, MXD1, MRPS12, CCNL1, IFI30, LOC646762, MCM6, PWAR5, MED18, IGSF9B, PASD1, TPPP3, SLC37A3, FAM220A, COG3, HOXA10-HOXA9, DENND5A, NENF, ROCK1P1,
TMEM50B, FPGT-TNNI3K, PDF, BSDC1, LCE1B, ALS2CL, SNAPC1, MCM2, RP9, NLN, PPP1R13L, SLC2A13, ETV1, RPSA, KLF11, CD99P1, TICRR, MIR17HG, CTXN1, PRR34, SSH2, STOML2, C1orf74, CCDC59, RNF207,
PYGO2, GULP1, CD59, TMEM9B, SPATC1, RNF13, MIR1205, FZR1, HPSE, SPATC1L, NEMP2, TGM2, AK8, CERK, RNF187, SERF2-C15ORF63, INTS8, FAM222A, DHRS12, PER2, NIF3L1, SLC35B1, CCDC77, NOL7, SRGAP3,
TOP3B, TMEM42, DCAF12, GLB1L, FAM168A, MCPH1, NSMF, FANCL, PDCD11, HDAC11, RNASEL, TRAPPC13, SLC25A30, IL4R, RHBDL1, ATG5, NOL9, H2AZ1, LDAH, PER3, PCED1A, ANKRD33B, PLCD1, PPM1L, EPAS1,
DYNLRB1, PGM2, HOXC13, SLC35A4, MST1R, P3H1, MIR3155B, GPR137, YJU2B, GEN1, GSAP, TMEM260, MIR2861, EID1, H6PD, MRM1, C14orf93, SEPTIN11, SNORD58B, SMARCA4, TANGO2, CCDC15, FAM167A, PURG, RIBC2,
POLL, PSMD11, KRTAP5-10, HMBS, HNRNPA2B1, HERC1, DARS2, LOC100288846, GAMT, HES1, MIR2110, NAIF1, IGFBP3, ALKBH8, ICA1L, SOX18, E4F1, MGRN1, MYNN, DYRK2, TLE6

Link: http://www.ncbi.nlm.nih.gov/gene/2002
